Organism: Homo sapiens
Source: Harmonizome dataset HMDB Metabolites of Enzymes
Set type: metabolite
Association: protein-metabolite associations by manual literature curation
Measurement: association by literature curation

Genes (34):
APOA1, APOA4, APOA5, APOB, APOC3, APOE, CD36, CEL, CES1, CETP, CPT1A, CPT1B, CPT2, DGAT1, DGAT2, LIPA, LIPC, LIPE, LIPF, LIPG, LPL, MGLL, MOGAT1, MOGAT2, MOGAT3,
MTTP, P4HB, PLB1, PNLIP, PNLIPRP1, PNLIPRP2, PNPLA3, PNPLA4, SLC27A1

Set: TG(24:0/24:1(15Z)/18:1(11Z))
Link: http://www.hmdb.ca/metabolites/HMDB47344
